Organism: Caenorhabditis elegans
Source: Alliance of Genome Resources curated wild-type expression

Genes expressed here (59):
- acc-1 (Acetylcholine-gated chloride channel subunit acc-1;Ligand-gated ion channel 50): (Nematoda Life Stage, in situ reporter) PMID:26705699
- ace-3 (Carboxylic ester hydrolase): (Nematoda Life Stage, in situ reporter) PMID:26705699
- ace-4 (Carboxylic ester hydrolase): (Nematoda Life Stage, in situ reporter) PMID:26705699
- acr-5 (Acetylcholine receptor subunit alpha-type acr-5): (Nematoda Life Stage, in situ reporter) PMID:33378642
- add-1 (Adducin-related protein 1;Class II aldolase/adducin N-terminal domain-containing protein): (Nematoda Life Stage, in situ reporter) PMID:22307086
- cam-1 (Tyrosine-protein kinase receptor cam-1): (Nematoda Life Stage, in situ reporter) PMID:10556063
- cank-26 (Cilia- and flagella-associated protein 157): (Nematoda Life Stage, in situ reporter) PMID:15693946
- ceh-100 (Homeobox domain-containing protein): (L4 larva Ce, expression assay) PMID:32814896
- ceh-21 (Homeobox protein ceh-21): (L4 larva Ce, in situ reporter) PMID:32814896
- ceh-30 (Homeobox protein ceh-30): (L4 larva Ce, in situ reporter) PMID:32814896
- ceh-38 (Homeobox protein ceh-38;One cut domain family member): (L4 larva Ce, in situ reporter) PMID:32814896
- ceh-39 (Homeobox protein ceh-39): (L4 larva Ce, in situ reporter) PMID:32814896
- ceh-41 (Homeobox domain-containing protein): (L4 larva Ce, in situ reporter) PMID:32814896
- ceh-44 (Homeobox protein cut-like ceh-44): (L4 larva Ce, expression assay) PMID:32814896
- ceh-48 (One cut domain family member): (L4 larva Ce, in situ reporter) PMID:32814896
- ceh-58 (Homeobox domain-containing protein): (L4 larva Ce, expression assay) PMID:32814896
- ceh-74 (Homeobox domain-containing protein): (L4 larva Ce, in situ reporter) PMID:32814896
- ceh-82 (Homeobox domain-containing protein): (L4 larva Ce, in situ reporter) PMID:32814896
- ceh-88 (Homeobox domain-containing protein): (L4 larva Ce, in situ reporter) PMID:32814896
- ceh-89 (Homeodomain-only protein): (L4 larva Ce, expression assay) PMID:32814896
- cho-1 (High-affinity choline transporter 1): (Nematoda Life Stage, in situ reporter) PMID:26705699
- cog-1 (Homeobox domain-containing protein): (L4 larva Ce, in situ reporter) PMID:32814896
- dop-6 (G-protein coupled receptors family 1 profile domain-containing protein): (Nematoda Life Stage, in situ reporter) PMID:33378642; (Nematoda Life Stage, in situ reporter) PMID:27984591
- egl-4 (cGMP-dependent protein kinase;cGMP-dependent protein kinase egl-4): (Nematoda Life Stage, in situ reporter) PMID:12571101; (Nematoda Life Stage, in situ reporter) PMID:12495624
- gab-1 (Gamma-aminobutyric acid receptor subunit beta): (Nematoda Life Stage, in situ reporter) PMID:27740909
- glc-3 (Ig-like domain-containing protein): (Nematoda Life Stage, in situ reporter) PMID:33378642
- glr-1 (Glutamate receptor 1): (Nematoda Life Stage, in situ reporter) PMID:11222641; (Nematoda Life Stage, in situ reporter) PMID:33378642; 3 more
- glr-4 (GLutamate Receptor family (AMPA)): (Nematoda Life Stage, in situ reporter) PMID:33378642; (Nematoda Life Stage, in situ reporter) PMID:11222641
- glr-5 (GLutamate Receptor family (AMPA)): (Nematoda Life Stage, in situ reporter) PMID:11222641
- goa-1 (Guanine nucleotide-binding protein G(o) subunit alpha): (Nematoda Life Stage, in situ reporter) PMID:7886454
- grk-2 (G protein-coupled receptor kinase 2): (Nematoda Life Stage, in situ reporter) PMID:28968387
- lad-2 (Ig-like domain-containing protein;Neuroglian): (Nematoda Life Stage, in situ reporter) PMID:33378642
- lgc-37 (Ligand-Gated ion Channel): (Nematoda Life Stage, in situ reporter) PMID:27740909
- lgc-51 (Ligand-Gated ion Channel): (Nematoda Life Stage, in situ reporter) PMID:34388373
- lgc-52 (Ligand-gated ion channel 50): (Nematoda Life Stage, in situ reporter) PMID:34388373
- lgc-55 (Ligand-Gated ion Channel): (Nematoda Life Stage, in situ reporter) PMID:19477154
- lim-4 (LIM/homeobox protein lim-4): (Nematoda Life Stage, in situ reporter) PMID:10421632
- magi-1 (Guanylate kinase;Membrane-associated guanylate kinase, WW and PDZ domain-containing protein 2;PDZ domain-containing protein): (Nematoda Life Stage, immunohistochemistry) PMID:19242552
- mgl-1 (G-protein coupled receptors family 3 profile domain-containing protein;putative metabotropic glutamate receptor mgl-1): (Nematoda Life Stage, in situ reporter) PMID:28807780; (Nematoda Life Stage, in situ reporter) PMID:33378642
- mpz-1 (PDZ domain-containing protein): (Nematoda Life Stage, in situ reporter) PMID:16890216
- msi-1 (RNA-binding protein Musashi homolog 1): (Nematoda Life Stage, in situ reporter) PMID:24630719
- nmr-1 (LITAF domain-containing protein): (Nematoda Life Stage, in situ reporter) PMID:33378642
- nsy-7 (Transcription factor nsy-7): (L4 larva Ce, in situ reporter) PMID:32814896
- pxf-1 (Rap guanine nucleotide exchange factor;Rap guanine nucleotide exchange factor 2): (Nematoda Life Stage, in situ reporter) PMID:15525675
- rig-5 (Ig-like domain-containing protein): (L1 larva Ce, in situ reporter) PMID:25603799; (larva Ce, in situ reporter) PMID:25603799; 1 more
- rig-6 (Contactin rig-6): (Nematoda Life Stage, in situ reporter) PMID:19341471
- sax-3 (Protein sax-3): (Nematoda Life Stage, in situ reporter) PMID:9458046; (Nematoda Life Stage, in situ reporter) PMID:33378642
- ser-1 (G-protein coupled receptors family 1 profile domain-containing protein): (Nematoda Life Stage, in situ reporter) PMID:16890216
- ser-2 (G-protein coupled receptors family 1 profile domain-containing protein;Tyramine receptor Ser-2): (Nematoda Life Stage, in situ reporter) PMID:33378642
- sri-21 (Serpentine Receptor, class I): (Nematoda Life Stage, in situ reporter) PMID:29293491
- srv-32 (G-protein coupled receptors family 1 profile domain-containing protein): (Nematoda Life Stage, in situ reporter) PMID:33378642
- unc-17 (Vesicular acetylcholine transporter unc-17): (Nematoda Life Stage, in situ reporter) PMID:26705699
- unc-42 (Homeobox protein unc-42): (Nematoda Life Stage, expression assay) PMID:34165428; (Nematoda Life Stage, immunohistochemistry) PMID:10207148; 3 more
- unc-7 (Innexin;Innexin unc-7): (Nematoda Life Stage, in situ reporter) PMID:19621339
- unc-8 (Degenerin unc-8): (Nematoda Life Stage, in situ reporter) PMID:33378642
- vem-1 (Protein vem-1): (Nematoda Life Stage, in situ reporter) PMID:15483120
- wrk-1 (Ig-like domain-containing protein): (Nematoda Life Stage, in situ reporter) PMID:19341471
- zag-1 (Zinc finger E-box-binding homeobox protein zag-1): (Nematoda Life Stage, in situ reporter) PMID:30291162; (L4 larva Ce, in situ reporter) PMID:32814896
- zfh-2 (Zinc Finger and Homeobox;Zinc finger homeobox protein 4;Zinc finger protein): (L4 larva Ce, expression assay) PMID:32814896

Structure: RMDL
Ring motor neuron/interneuron, many synapses
Identifier: WBbt:0005037
Parent terms: is a lateral ganglion left neuron; is a RMD; is a head neuron; is a embryonic cell
